Gene set: TG(20:2n6/20:3(5Z,8Z,11Z)/22:4(7Z,10Z,13Z,16Z))
Species: Homo sapiens
Database: Harmonizome dataset HMDB Metabolites of Enzymes
Link: http://www.hmdb.ca/metabolites/HMDB53424
Set type: metabolite
Association: protein-metabolite associations by manual literature curation
Measurement: association by literature curation

Genes (34):
- APOA1 (apolipoprotein A1)
- APOA4 (apolipoprotein A4)
- APOA5 (apolipoprotein A5)
- APOB (apolipoprotein B)
- APOC3 (apolipoprotein C3)
- APOE (apolipoprotein E)
- CD36 (CD36 molecule (CD36 blood group))
- CEL (carboxyl ester lipase)
- CES1 (carboxylesterase 1)
- CETP (cholesteryl ester transfer protein)
- CPT1A (carnitine palmitoyltransferase 1A)
- CPT1B (carnitine palmitoyltransferase 1B)
- CPT2 (carnitine palmitoyltransferase 2)
- DGAT1 (diacylglycerol O-acyltransferase 1)
- DGAT2 (diacylglycerol O-acyltransferase 2)
- LIPA (lipase A, lysosomal acid type)
- LIPC (lipase C, hepatic type)
- LIPE (lipase E, hormone sensitive type)
- LIPF (lipase F, gastric type)
- LIPG (lipase G, endothelial type)
- LPL (lipoprotein lipase)
- MGLL (monoglyceride lipase)
- MOGAT1 (monoacylglycerol O-acyltransferase 1)
- MOGAT2 (monoacylglycerol O-acyltransferase 2)
- MOGAT3 (monoacylglycerol O-acyltransferase 3)
- MTTP (microsomal triglyceride transfer protein)
- P4HB (prolyl 4-hydroxylase subunit beta)
- PLB1 (phospholipase B1)
- PNLIP (pancreatic lipase)
- PNLIPRP1 (pancreatic lipase related protein 1)
- PNLIPRP2 (pancreatic lipase related protein 2 (gene/pseudogene))
- PNPLA3 (patatin like domain 3, 1-acylglycerol-3-phosphate O-acyltransferase)
- PNPLA4 (patatin like domain 4, phospholipase and triacylglycerol lipase)
- SLC27A1 (solute carrier family 27 member 1)
